# mmu-miR-182-5p

Organism: Mus musculus
Source: DIANA-TarBase v9

Targets supported by HITS-CLIP (232):
Dgkh, Spop, Rab21, Gpi1, Timeless, Cpd, Slc5a3, Rnf213, Smarca4, Cd47, Anxa2, Mapre2, Txnl1, Brcc3, Cd180, Zfp36l1, Reps2, Skp2, Plin2, Zmynd8, Cyrib, Fgd6, Slc37a2, Notch2, Siglec1,
Rrbp1, Eif5, Nol4l, Ahnak, Dennd6a, Tfpi, Zfp292, Tmpo, Clec5a, Gpx1, Myo1f, Vwa5a, Phka2, Pcbp1, Lrp1, Emp1, Ppm1g, Arhgap30, Nup98, Plpp5, Akt1, Kdm6a, Ikzf1, Ddi2, Fem1b,
Eif4g1, Skp1, Nagpa, Fnbp1l, Mapk1, Zzz3, Smg1, Pbrm1, Gas7, Ddx17, Cpeb2, Zyx, Bcl2, Sh3bgrl2, Dync1h1, Sh3glb1, Fth1, Ncoa6, Hsp90b1, Mlec, Irf2bpl, Itsn1, Larp4, Canx, Laptm4a,
Stag1, Frrs1, Clint1, Setd5, Nln, Snrnp200, Sephs2, Flcn, Msmo1, Rac1, Oga, Usp16, Gnl3, Git2, Alas1, Senp6, Dnmt3a, Pacc1, Camk2d, Plxna1, Tes, Jag1, Twf1, Atp1b3, Psmc2,
Tpd52, Bend4, Smg7, Epb41l1, Xdh, Nabp1, Rspry1, Wdfy4, Fam91a1, Picalm, Mycbp2, Myadm, Stx5a, Ctps2, Dnaaf9, Cep170, Prkar1a, Rnf111, B4galt1, Ripk2, Ranbp2, Eif3l, Washc2, Nsd1, B4galnt1,
Stx16, Rbm15, Ppm1a, Elmo1, Luzp1, Fen1, Inpp5d, Tor1aip2, Btbd7, Cltc, Prr14l, Scyl2, Plekhm3, Son, Blnk, Lamtor1, Ralgapa2, Glg1, Nmt1, Brd10, Rtf1, Ube2k, Cited2, Nsd3, Wasl,
Slc15a3, Nktr, Swap70, Isyna1, Tnrc6c, Heatr1, Chpt1, Med20, Ola1, Jarid2, Lclat1, Pdk4, Galk2, Gpd2, Stx17, Gfpt1, Nras, Aff4, Uba1, Sgk1, Rsu1, Eif4ebp2, Smyd3, Nufip2, Plcg1,
Npc1, B4galt6, Slf2, Psme4, Xpr1, Agps, Mbnl1, Chd1, Rasa1, Vps13a, Gpatch2, Ociad2, Aars1, Vim, Lcp1, Slc43a2, Abcd1, Asxl2, P2rx4, Wapl, Xpo7, Mprip, Iqgap1, Tbc1d31, Pld1,
Zfc3h1, Tln1, Rnf216, Kmt2c, Plekhg3, Usp54, Cbx5, Rap1a, Adgrl2, Nus1, Sf3b1, Apc, Hspd1, Zeb2, Cnih4, Calcrl, Plekhm2, Tfdp1, Ric8b, Nrp2, Zfand5, Osbpl8, Ndufs4, Slc44a1, Zfhx2,
Dnajb14, Septin7, Itpr3, Blvra, B2m, Nfya, Arl5b

Targets supported by HITS-CLIP, qCLASH (2):
Anapc1, Nfe2l1

Targets supported by qCLASH (19):
Actr3 Cic Crnkl1 Dars1 Dynlt1c Foxo1 Glrx3 Krtcap2 Paip1 Ppp1r11 Qars1 Reck Smarcc1 Snx6 Sptlc2 Tmem120a Tmem184c Tpt1 Uqcrb
